Organism: Homo sapiens
Source: Probes & Drugs

Targets (11):
- ALDH1A1 (aldehyde dehydrogenase 1 family member A1): biochemical pActivity 4.4
- GAA (alpha glucosidase): biochemical pActivity 4.65
- GFER (growth factor, augmenter of liver regeneration): biochemical pActivity 6.13
- KDM4E (lysine demethylase 4E): biochemical pActivity 4.45
- KMT2A (lysine methyltransferase 2A): biochemical pActivity 4.55
- LMNA (lamin A/C): biochemical pActivity 4.9
- MAPK1 (mitogen-activated protein kinase 1): biochemical pActivity 4.4
- MAPT (microtubule associated protein tau): biochemical pActivity 5.2
- MEN1 (menin 1): biochemical pActivity 4.6
- POLB (DNA polymerase beta): biochemical pActivity 4.35
- RECQL (RecQ like helicase): biochemical pActivity 4.6

Compound: PD228369
